Organism: Rattus norvegicus
Source: Rat Genome Database Pathway Ontology annotations
Evidence codes: ISO sequence orthology

Genes annotated directly: ISO from SMPDB (30):
- Hsd17b10 (hydroxysteroid (17-beta) dehydrogenase 10)
- Mccc1 (methylcrotonyl-CoA carboxylase subunit 1)
- Acad8 (acyl-CoA dehydrogenase family, member 8)
- Mcee (methylmalonyl CoA epimerase)
- Acads (acyl-CoA dehydrogenase short chain)
- Dld (dihydrolipoamide dehydrogenase)
- Pccb (propionyl-CoA carboxylase subunit beta)
- Abat (4-aminobutyrate aminotransferase)
- Pcca (propionyl-CoA carboxylase subunit alpha)
- Aox1 (aldehyde oxidase 1)
- Hibch (3-hydroxyisobutyryl-CoA hydrolase)
- Mmut (methylmalonyl-CoA mutase)
- Oxct1 (3-oxoacid CoA transferase 1)
- Hmgcs2 (3-hydroxy-3-methylglutaryl-CoA synthase 2)
- Acadm (acyl-CoA dehydrogenase medium chain)
- Aldh6a1 (aldehyde dehydrogenase 6 family, member A1)
- Auh (AU RNA binding methylglutaconyl-CoA hydratase)
- Dbt (dihydrolipoamide branched chain transacylase E2)
- Hibadh (3-hydroxyisobutyrate dehydrogenase)
- Acadsb (acyl-CoA dehydrogenase, short/branched chain)
- Hmgcl (3-hydroxy-3-methylglutaryl-CoA lyase)
- Mccc2 (methylcrotonyl-CoA carboxylase subunit 2)
- Echs1 (enoyl-CoA hydratase, short chain 1)
- Acaa2 (acetyl-CoA acyltransferase 2)
- Bcat1 (branched chain amino acid transaminase 1)
- Bckdhb (branched chain keto acid dehydrogenase E1 subunit beta)
- Acat1 (acetyl-CoA acetyltransferase 1)
- Ivd (isovaleryl-CoA dehydrogenase)
- Aldh2 (aldehyde dehydrogenase 2 family member)
- Bckdha (branched chain keto acid dehydrogenase E1 subunit alpha)

Pathway: 3-methylglutaconic aciduria type 3 pathway
A syndrome consisting of early-onset bilateral optic atrophy associated with later-onset spasticity and cognitive deficit.
Identifier: PW:0002275
Synonyms: 3-methylglutaconic aciduria type III pathway; autosomal recessive optic atrophy plus syndrome pathway; autosomal recessive optic atrophy type 3 pathway; Costeff optic atrophy syndrome pathway; Costeff syndrome pathway; infantile optic atrophy with chorea and spastic paraplegia pathway
Parent terms: is a neurological disorder pathway; is a inborn error of metabolism pathway; is a movement disorder pathway
